Organism: Candida albicans SC5314
Source: Gene Ontology annotations
Aspect: biological process
Evidence codes: IMP mutant phenotype

Genes annotated directly (2):
- HOG1 (mitogen-activated protein kinase): acts upstream of or within, IMP PMID:16467475; IMP PMID:10322006
- RGD1 (Rgd1p): acts upstream of or within, IMP PMID:20637818

GO term: negative regulation of filamentous growth of a population of unicellular organisms in response to biotic stimulus
Any process that stops, prevents or reduces the frequency, rate or extent of filamentous growth of a population of unicellular organisms in response to biotic stimulus.
Identifier: GO:1900444
Synonyms: down regulation of filamentous growth of a population of unicellular organisms in response to biotic stimulus; down-regulation of filamentous growth of a population of unicellular organisms in response to biotic stimulus; downregulation of filamentous growth of a population of unicellular organisms in response to biotic stimulus
Parent terms: is a negative regulation of response to biotic stimulus; is a negative regulation of filamentous growth of a population of unicellular organisms; is a regulation of filamentous growth of a population of unicellular organisms in response to biotic stimulus
Regulates: negatively regulates filamentous growth of a population of unicellular organisms in response to biotic stimulus
